Organism: Homo sapiens
Source: miEAA, GO Annotations indirect mature

microRNAs (3):
- hsa-miR-335-5p
- hsa-miR-652-3p
- hsa-miR-93-3p

microRNA set: negative regulation of deadenylation-dependent decapping of nuclear-transcribed mRNA (GO:0106289)
